microRNA set: protein kinase A binding
Species: Homo sapiens
Database: miEAA, miRPathDB GO Molecular function mature

microRNAs (4):
- hsa-miR-1246
- hsa-miR-199a-5p
- hsa-miR-5696
- hsa-miR-592
